Organism: Mus musculus
Source: miEAA, miRWalk GO mature

microRNAs (5):
mmu-miR-223-3p, mmu-miR-24-3p, mmu-miR-26a-5p, mmu-miR-27b-3p, mmu-miR-362-5p

microRNA set: GO0071374 cellular response to parathyroid hormone stimulus
